pulmonary fibrosis
Rattus norvegicus, Alliance of Genome Resources disease annotations

An interstitial lung disease that is characterized by destruction, scarring, and thickening of the interstitial lung tissues and progressive pulmonary function loss in a restrictive pattern, has symptom progressive shortness of breath, fatigue, and chronic cough, possibly has material basis in exposure to certain chemicals, autoimmune conditions, and radiation. It can be caused by inhaling hazardous chemicals, certain diseases, medication and genetics or unknown causes.

Identifier: DOID:3770
Synonyms: fibrosing alveolitides; Fibrosing Alveolitis; fibrosis of lung; pulmonary fibroses
Parent terms: is a interstitial lung disease; is a Fibrosis
Child terms with annotated genes: idiopathic pulmonary fibrosis (62)
Evidence codes: IDA direct assay; IEA electronic annotation; IEP expression pattern; IMP mutant phenotype

Associated genes (91):
- Sftpa1 (surfactant protein A1): marker via orthology, IEA based on SFTPA1 (Hsa) | implicated via orthology, IEA based on SFTPA1 (Hsa)
- Edn1 (endothelin 1): marker via orthology, IEA based on EDN1 (Hsa) | marker, IEP PMID:9279246
- Chit1 (chitinase 1): implicated via orthology, IEA based on CHIT1 (Hsa)
- Mmp1 (matrix metallopeptidase 1): implicated, IDA PMID:22571259
- Twist1 (twist family bHLH transcription factor 1): marker via orthology, IEA based on TWIST1 (Hsa)
- Nkx2-5 (NK2 homeobox 5): marker, IEP PMID:19395679
- Top2a (DNA topoisomerase II alpha): implicated via orthology, IEA based on TOP2A (Hsa)
- Il18r1 (interleukin 18 receptor 1): marker via orthology, IEA based on IL18R1 (Hsa)
- Vwf (von Willebrand factor): marker, IEP PMID:8811296
- Tgfb1 (transforming growth factor, beta 1): marker, IEP PMID:26822530 | implicated via orthology, IEA based on TGFB1 (Hsa) | implicated, IMP PMID:19439069
- Chi3l1 (chitinase 3 like 1): marker via orthology, IEA based on CHI3L1 (Hsa)
- Bdnf (brain-derived neurotrophic factor): marker via orthology, IEA based on BDNF (Hsa)
- Tlr9 (toll-like receptor 9): marker via orthology, IEA based on TLR9 (Hsa)
- Anxa1 (annexin A1): marker, IEP PMID:9269316
- Gstp1 (glutathione S-transferase pi 1): marker via orthology, IEA based on GSTP1 (Hsa)
- Defb4 (defensin beta 4): marker via orthology, IEA based on DEFB4A (Hsa)
- Hsp90aa1 (heat shock protein 90 alpha family class A member 1): marker, IEP PMID:37666859
- Dnm1l (dynamin 1-like): marker via orthology, IEA based on DNM1L (Hsa) | marker, IEP PMID:25284615
- Elane (elastase, neutrophil expressed): implicated, IMP PMID:19995276
- Cdh1 (cadherin 1): marker, IEP PMID:20495078 | marker via orthology, IEA based on CDH1 (Hsa)
- Defb5 (defensin beta 5): marker via orthology, IEA based on DEFB4A (Hsa)
- Jag1 (jagged canonical Notch ligand 1): marker, IEP PMID:27982686
- Agt (angiotensinogen): implicated, IMP PMID:24168260
- Il1a (interleukin 1 alpha): implicated via orthology, IEA based on IL1A (Hsa) | marker, IEP PMID:9100454
- Ccl21 (C-C motif chemokine ligand 21): marker via orthology, IEA based on CCL21 (Hsa)
- B3gat1 (beta-1,3-glucuronyltransferase 1): marker, IEP PMID:24127863
- Plau (plasminogen activator, urokinase): implicated via orthology, IEA based on PLAU (Hsa) | implicated, IDA PMID:23327706
- Sftpb (surfactant protein B): implicated via orthology, IEA based on SFTPB (Hsa)
- Il4 (interleukin 4): marker, IEP PMID:24269241
- Alox5 (arachidonate 5-lipoxygenase): marker via orthology, IEA based on ALOX5 (Hsa)
- Defb1 (defensin beta 1): marker via orthology, IEA based on DEFB1 (Hsa)
- Timp1 (TIMP metallopeptidase inhibitor 1): marker, IEP PMID:23318412
- Ccl2 (C-C motif chemokine ligand 2): marker, IEP PMID:7525714
- Hspd1 (heat shock protein family D (Hsp60) member 1): marker, IEP PMID:11746186
- Mbl2 (mannose binding lectin 2): implicated via orthology, IEA based on MBL2 (Hsa)
- Tgfbr2 (transforming growth factor, beta receptor 2): marker, IEP PMID:17077588
- Tgfa (transforming growth factor alpha): implicated via orthology, IEA based on TGFA (Hsa)
- Chrm3 (cholinergic receptor, muscarinic 3): implicated via orthology, IEA based on CHRM3 (Hsa)
- Ptgs2 (prostaglandin-endoperoxide synthase 2): implicated via orthology, IEA based on PTGS2 (Hsa) | marker, IEP PMID:17825173
- Tfpi (tissue factor pathway inhibitor): implicated via orthology, IEA based on TFPI (Hsa)
- Ccl22 (C-C motif chemokine ligand 22): marker, IEP PMID:15993846 | marker via orthology, IEA based on CCL22 (Hsa)
- Scgb1a1 (secretoglobin family 1A member 1): marker via orthology, IEA based on SCGB1A1 (Hsa) | marker, IEP PMID:16369113
- Ccn2 (cellular communication network factor 2): marker, IEP PMID:19154443
- Il17a (interleukin 17A): marker via orthology, IEA based on IL17A (Hsa) | marker, IEP PMID:24721403
- Ccr4 (C-C motif chemokine receptor 4): marker, IEP PMID:15993846
- Il13 (interleukin 13): marker via orthology, IEA based on IL13 (Hsa) | marker, IEP PMID:19154443
- Mfn2 (mitofusin 2): marker, IEP PMID:24912636
- Ccr8 (C-C motif chemokine receptor 8): marker, IEP PMID:15993846
- Mir223 (microRNA 223): marker, IEP PMID:32329871
- Cysltr1 (cysteinyl leukotriene receptor 1): marker, IEP PMID:20959046
- Mir21 (microRNA 21): marker, IEP PMID:29084974
- Hgf (hepatocyte growth factor): marker via orthology, IEA based on HGF (Hsa)
- Ap3b1 (adaptor related protein complex 3 subunit beta 1): implicated via orthology, IEA based on AP3B1 (Hsa)
- Ccl19 (C-C motif chemokine ligand 19): marker via orthology, IEA based on CCL19 (Hsa)
- Icam1 (intercellular adhesion molecule 1): marker, IEP PMID:19254480
- Mir30a (microRNA 30a): marker, IEP PMID:25284615
- Pdgfra (platelet derived growth factor receptor alpha): marker, IEP PMID:9458803
- Csf2 (colony stimulating factor 2): marker, IEP PMID:9881949
- Stat1 (signal transducer and activator of transcription 1): implicated, IDA PMID:16806015
- Bad (BCL2-associated agonist of cell death): marker, IEP PMID:18198484
- Tnf (tumor necrosis factor): implicated via orthology, IEA based on TNF (Hsa)
- Mmp9 (matrix metallopeptidase 9): marker, IEP PMID:17121240; IEP PMID:23318412
- Egfr (epidermal growth factor receptor): marker, IEP PMID:7524566
- Bdkrb1 (bradykinin receptor B1): implicated via orthology, IEA based on BDKRB1 (Hsa)
- Cat (catalase): marker via orthology, IEA based on CAT (Hsa)
- Igfbp5 (insulin-like growth factor binding protein 5): marker via orthology, IEA based on IGFBP5 (Hsa)
- Il1b (interleukin 1 beta): marker, IEP PMID:19945540 | implicated, IDA PMID:23132788
- Habp2 (hyaluronan binding protein 2): marker, IEP PMID:20818495
- Ccr5 (C-C motif chemokine receptor 5): marker via orthology, IEA based on CCR5 (Hsa)
- Defb3 (beta-defensin 3): marker via orthology, IEA based on DEFB4A (Hsa)
- Serpine1 (serpin family E member 1): implicated via orthology, IEA based on SERPINE1 (Hsa) | implicated, IMP PMID:22659625 | marker, IEP PMID:16224526
- Col1a1 (collagen type I alpha 1 chain): marker, IEP PMID:7511187
- Smad4 (SMAD family member 4): marker, IEP PMID:21941776 | implicated, IDA PMID:22558986
- Ccl17 (C-C motif chemokine ligand 17): marker via orthology, IEA based on CCL17 (Hsa) | marker, IEP PMID:15993846
- Ager (advanced glycosylation end product-specific receptor): marker via orthology, IEA based on AGER (Hsa) | marker, IEP PMID:24226635
- Ace (angiotensin I converting enzyme): implicated, IMP PMID:17506718; IMP PMID:17506716 | marker, IEP PMID:20581171
- Ccl11 (C-C motif chemokine ligand 11): marker via orthology, IEA based on CCL11 (Hsa)
- Gch1 (GTP cyclohydrolase 1): marker, IEP PMID:23739137
- Notch1 (notch receptor 1): marker, IEP PMID:27982686
- Cd36 (CD36 molecule): implicated, IMP PMID:19439069
- Col1a2 (collagen type I alpha 2 chain): marker, IEP PMID:7511187
- Egr1 (early growth response 1): marker via orthology, IEA based on EGR1 (Hsa)
- Sftpc (surfactant protein C): implicated via orthology, IEA based on SFTPC (Hsa)
- Ngf (nerve growth factor): marker via orthology, IEA based on NGF (Hsa)
- Muc5ac (mucin 5AC, oligomeric mucus/gel-forming): marker, IEP PMID:14680076
- Il18 (interleukin 18): marker via orthology, IEA based on IL18 (Hsa)
- Il1rn (interleukin 1 receptor antagonist): implicated via orthology, IEA based on IL1RN (Hsa) | marker via orthology, IEA based on IL1RN (Hsa)
- Hsp90ab1 (heat shock protein 90 alpha family class B member 1): marker, IEP PMID:24670792
- Nfe2l2 (NFE2 like bZIP transcription factor 2): implicated, IDA PMID:19138753
- Il15 (interleukin 15): marker via orthology, IEA based on IL15 (Hsa)
- Igfbp3 (insulin-like growth factor binding protein 3): marker via orthology, IEA based on IGFBP3 (Hsa)

Further genes annotated to more specific terms (55):
- LOC100361866 (eosinophil cationic protein-like)
- RT1-Db1 (RT1 class II, locus Db1)
- Hbb-b1 (hemoglobin, beta adult major chain)
- Cxcl14 (C-X-C motif chemokine ligand 14)
- Nedd4l (NEDD4 like E3 ubiquitin protein ligase)
- Ddr1 (discoidin domain receptor tyrosine kinase 1)
- Crlf2 (cytokine receptor-like factor 2)
- Tert (telomerase reverse transcriptase)
- Brd4 (bromodomain containing 4)
- Rnase17 (ribonuclease 17)
- Fosl2 (FOS like 2, AP-1 transcription factor subunit)
- Apoa1 (apolipoprotein A1)
- Ntrk2 (neurotrophic receptor tyrosine kinase 2)
- Hspa1b (heat shock protein family A (Hsp70) member 1B)
- F3 (coagulation factor III, tissue factor)
- RT1-Db2 (RT1 class II, locus Db2)
- Ear1l1 (eosinophil-associated, ribonuclease A family, member 1 like 1)
- Ackr1 (atypical chemokine receptor 1 (Duffy blood group))
- Cflar (CASP8 and FADD-like apoptosis regulator)
- Mapt (microtubule-associated protein tau)
- Rnase3 (ribonuclease A family member 3)
- Muc1 (mucin 1, cell surface associated)
- Stat3 (signal transducer and activator of transcription 3)
- Ehmt2 (euchromatic histone lysine methyltransferase 2)
- Ccr3 (C-C motif chemokine receptor 3)
- Setd2 (SET domain containing 2, histone lysine methyltransferase)
- Hspa1a (heat shock protein family A (Hsp70) member 1A)
- Mill1 (MHC I like leukocyte 1)
- Smad2 (SMAD family member 2)
- Pot1 (protection of telomeres 1)
- Mmp3 (matrix metallopeptidase 3)
- Mir31 (microRNA 31)
- Slc40a1 (solute carrier family 40 member 1)
- Hbbl1 (hemoglobin subunit beta like 1)
- Parp1 (poly (ADP-ribose) polymerase 1)
- Il2ra (interleukin 2 receptor subunit alpha)
- Fgfr2 (fibroblast growth factor receptor 2)
- Il1rl1 (interleukin 1 receptor-like 1)
- Smad6 (SMAD family member 6)
- Hbb-bt (hemoglobin, beta adult t chain)
- Serpine2 (serpin family E member 2)
- Hba-a2 (hemoglobin alpha, adult chain 2)
- Hba-a3 (hemoglobin alpha, adult chain 3)
- Klrk1 (killer cell lectin like receptor K1)
- Ep300 (EP300 lysine acetyltransferase)
- Akt1 (AKT serine/threonine kinase 1)
- Mir184 (microRNA 184)
- Rora (RAR-related orphan receptor A)
- Cxcl6 (C-X-C motif chemokine ligand 6)
- Ear1 (eosinophil-associated, ribonuclease A family, member 1)
- Tslp (thymic stromal lymphopoietin)
- Hspa1l (heat shock protein family A (Hsp70) member 1 like)
- Hba-a1 (hemoglobin alpha, adult chain 1)
- Thbd (thrombomodulin)
- Mmp1b (matrix metallopeptidase 1b (interstitial collagenase))
